Organism: Homo sapiens
Source: TransmiR v3, ChIP-seq

Level 1: binding at a predicted promoter (105):
- hsa-mir-6784
- hsa-mir-554
- hsa-mir-4684
- hsa-mir-4479
- hsa-mir-330
- hsa-mir-641
- hsa-mir-12128
- hsa-mir-3188
- hsa-mir-6729
- hsa-mir-139
- hsa-mir-1909
- hsa-mir-7976
- hsa-mir-6843
- hsa-mir-1322
- hsa-mir-4800
- hsa-mir-3155a
- hsa-mir-378a
- hsa-mir-548b
- hsa-mir-1303
- hsa-mir-942
- hsa-mir-27a
- hsa-mir-181c
- hsa-mir-9898
- hsa-mir-8085
- hsa-mir-484
- hsa-mir-4677
- hsa-mir-6510
- hsa-mir-23a
- hsa-mir-5088
- hsa-mir-4726
- hsa-mir-1293
- hsa-mir-6796
- hsa-mir-338
- hsa-mir-181d
- hsa-mir-151a
- hsa-mir-4476
- hsa-mir-619
- hsa-mir-4513
- hsa-mir-3191
- hsa-mir-320e
- hsa-mir-885
- hsa-mir-659
- hsa-mir-4506
- hsa-mir-483
- hsa-mir-657
- hsa-mir-3680-1
- hsa-mir-4283-1
- hsa-mir-4540
- hsa-mir-5194
- hsa-mir-6825
- hsa-mir-3908
- hsa-mir-7844
- hsa-mir-6859-3
- hsa-mir-8074
- hsa-mir-1287
- hsa-mir-6753
- hsa-mir-3975
- hsa-mir-4425
- hsa-mir-126
- hsa-mir-4688
- hsa-mir-4999
- hsa-mir-4644
- hsa-mir-7850
- hsa-mir-6771
- hsa-mir-651
- hsa-mir-3121
- hsa-mir-12122
- hsa-mir-6762
- hsa-mir-12124
- hsa-mir-6859-2
- hsa-mir-4672
- hsa-mir-12136
- hsa-mir-4648
- hsa-mir-6504
- hsa-mir-4326
- hsa-mir-4736
- hsa-mir-4734
- hsa-mir-3675
- hsa-mir-4283-2
- hsa-mir-4309
- hsa-mir-24-2
- hsa-mir-634
- hsa-mir-4530
- hsa-mir-7854
- hsa-mir-5006
- hsa-mir-4669
- hsa-mir-1250
- hsa-mir-5571
- hsa-mir-661
- hsa-mir-548s
- hsa-mir-642b
- hsa-mir-4420
- hsa-mir-7106
- hsa-mir-6730
- hsa-mir-4767
- hsa-mir-6859-1
- hsa-mir-4429
- hsa-mir-6821
- hsa-mir-6755
- hsa-mir-4472-1
- hsa-mir-4802
- hsa-mir-4254
- hsa-mir-3529
- hsa-mir-548o
- hsa-mir-5584

Level 2: binding at a promoter supported by high-throughput data (13):
- hsa-mir-33b
- hsa-mir-7705
- hsa-mir-3138
- hsa-mir-4485
- hsa-mir-8077
- hsa-mir-593
- hsa-mir-658
- hsa-mir-1469
- hsa-mir-6838
- hsa-mir-4461
- hsa-mir-101-2
- hsa-mir-6739
- hsa-mir-6777

Transcription factor: ZFP36 (ZFP36 zinc finger CCCH-type)
